# SODIUM BUTYRATE

Organism: Homo sapiens
Source: DGIdb

Targets (14):
- SPP1 (secreted phosphoprotein 1): NCI
- SLC16A1 (solute carrier family 16 member 1): NCI
- TGM2 (transglutaminase 2): NCI
- MUC16 (mucin 16, cell surface associated): NCI
- HDAC1 (histone deacetylase 1): TTD
- ENO2 (enolase 2): NCI
- TNFSF10 (TNF superfamily member 10): NCI
- TSPYL2 (TSPY like 2): NCI
- MUC1 (mucin 1, cell surface associated): NCI
- GAPDH (glyceraldehyde-3-phosphate dehydrogenase): NCI
- ITGB2 (integrin subunit beta 2): NCI
- GFAP (glial fibrillary acidic protein): NCI
- ABCC1 (ATP binding cassette subfamily C member 1 (ABCC1 blood group)): NCI
- GCG (glucagon): NCI
